Organism: Caenorhabditis elegans
Source: Alliance of Genome Resources disease annotations
Evidence codes: IEA electronic annotation

Associated genes (212):
- acn-1: implicated via orthology, IEA based on ACE (Hsa) | marker via orthology, IEA based on ACE (Hsa), Ace (Rno), Ace2 (Rno); IEA based on Ace (Rno)
- adr-2: implicated via orthology, IEA based on ADAR (Hsa)
- age-1: implicated via orthology, IEA based on Pik3cg (Rno)
- argn-1 (Arginase): marker via orthology, IEA based on Arg1 (Rno), Arg2 (Rno)
- arr-1: marker via orthology, IEA based on ARRB2 (Hsa), Arrb2 (Rno)
- atgl-1: implicated via orthology, IEA based on PNPLA3 (Hsa)
- bas-1: marker via orthology, IEA based on Ddc (Rno)
- basl-1 (Aromatic-L-amino-acid decarboxylase): marker via orthology, IEA based on Ddc (Rno)
- bec-1: marker via orthology, IEA based on BECN1 (Hsa)
- bir-1: marker via orthology, IEA based on Birc5 (Rno)
- bir-2: marker via orthology, IEA based on Birc5 (Rno)
- C05C9.1 (BPI2 domain-containing protein): marker via orthology, IEA based on Lbp (Rno); IEA based on LBP (Hsa)
- C06E8.5: marker via orthology, IEA based on LBP (Hsa); IEA based on Lbp (Rno)
- C23G10.2 (RutC family protein C23G10.2): implicated via orthology, IEA based on Rida (Rno)
- C27A7.3: marker via orthology, IEA based on Enpp2 (Rno)
- C32F10.8: marker via orthology, IEA based on GPT (Hsa); IEA based on Gpt (Rno)
- C36B7.2: marker via orthology, IEA based on Cdk2 (Rno)
- C53D5.5: marker via orthology, IEA based on GGT1 (Hsa)
- C55C3.1: marker via orthology, IEA based on LBP (Hsa)
- cat-2: marker via orthology, IEA based on Th (Rno)
- cat-4: marker via orthology, IEA based on Gch1 (Rno)
- ccm-3 (Programmed cell death protein 10 homolog): marker via orthology, IEA based on PDCD10 (Hsa)
- cdk-4 (Cyclin-dependent kinase 4 homolog): marker via orthology, IEA based on Cdk4 (Rno)
- ced-9: marker via orthology, IEA based on Bcl2 (Rno)
- clec-86: marker via orthology, IEA based on REG3A (Hsa)
- cpb-1: marker via orthology, IEA based on CPEB4 (Hsa)
- cpb-2: marker via orthology, IEA based on CPEB4 (Hsa)
- cpb-3: marker via orthology, IEA based on CPEB1 (Hsa)
- cri-2: marker via orthology, IEA based on Timp1 (Rno)
- cyd-1: marker via orthology, IEA based on CCND2 (Hsa)
- cyp-13A1: marker via orthology, IEA based on Cyp3a9 (Rno)
- cyp-13A10: marker via orthology, IEA based on Cyp3a9 (Rno)
- cyp-13A11 (Cytochrome P450): marker via orthology, IEA based on Cyp3a9 (Rno)
- cyp-13A12 (Cytochrome P450): marker via orthology, IEA based on Cyp3a9 (Rno)
- cyp-13A2: marker via orthology, IEA based on Cyp3a9 (Rno)
- cyp-13A3: marker via orthology, IEA based on Cyp3a9 (Rno)
- cyp-13A4: marker via orthology, IEA based on Cyp3a9 (Rno)
- cyp-13A5: marker via orthology, IEA based on Cyp3a9 (Rno)
- cyp-13A6 (Putative cytochrome P450 CYP13A6): marker via orthology, IEA based on Cyp3a9 (Rno)
- cyp-13A7: marker via orthology, IEA based on Cyp3a9 (Rno)
- cyp-13A8: marker via orthology, IEA based on Cyp3a9 (Rno)
- cyp-13B1: marker via orthology, IEA based on Cyp3a9 (Rno)
- cyp-13B2 (Cytochrome P450): marker via orthology, IEA based on Cyp3a9 (Rno)
- daf-1: implicated via orthology, IEA based on TGFBR1 (Hsa), Tgfbr1 (Rno) | marker via orthology, IEA based on Tgfbr1 (Rno)
- daf-12: implicated via orthology, IEA based on VDR (Hsa)
- daf-16: marker via orthology, IEA based on Foxo1 (Rno)
- daf-2 (Insulin-like receptor subunit beta;Protein kinase domain-containing protein;receptor protein-tyrosine kinase): implicated via orthology, IEA based on IGF1R (Hsa) | marker via orthology, IEA based on Igf1r (Rno)
- daf-4 (Cell surface receptor daf-4;Serine/threonine-protein kinase receptor;receptor protein serine/threonine kinase): implicated via orthology, IEA based on Tgfbr2 (Rno) | marker via orthology, IEA based on Acvr2a (Rno), Tgfbr2 (Rno)
- dbl-1: marker via orthology, IEA based on Bmp4 (Rno)
- dgn-1: marker via orthology, IEA based on Dag1 (Rno)
- dgn-2: marker via orthology, IEA based on Dag1 (Rno)
- egl-15: implicated via orthology, IEA based on FGFR4 (Hsa), Fgfr1 (Rno)
- egrh-1: marker via orthology, IEA based on Egr1 (Rno)
- egrh-2: marker via orthology, IEA based on Egr1 (Rno)
- enpp-1: marker via orthology, IEA based on Enpp2 (Rno)
- ensh-1: marker via orthology, IEA based on Angpt2 (Rno); IEA based on Angpt1 (Rno)
- F01G10.10: marker via orthology, IEA based on Lbp (Rno); IEA based on LBP (Hsa)
- F11E6.8: marker via orthology, IEA based on Met (Rno)
- F25D1.3: marker via orthology, IEA based on Il17f (Rno)
- F33H2.3: implicated via orthology, IEA based on ANP32A (Hsa)
- F46A8.3: marker via orthology, IEA based on LGALS3 (Hsa), Lgals3 (Rno)
- F49F1.11: marker via orthology, IEA based on LGALS3 (Hsa), Lgals3 (Rno)
- F49F1.18: marker via orthology, IEA based on LGALS3 (Hsa)
- F49F1.9: marker via orthology, IEA based on LGALS3 (Hsa)
- F59F5.3 (Protein kinase domain-containing protein): implicated via orthology, IEA based on Pdgfrb (Rno) | marker via orthology, IEA based on CSF1R (Hsa)
- fah-1: implicated via orthology, IEA based on Fah (Rno)
- fubl-1: marker via orthology, IEA based on FUBP1 (Hsa)
- fubl-2: marker via orthology, IEA based on FUBP1 (Hsa)
- fubl-3 (K Homology domain-containing protein): marker via orthology, IEA based on FUBP1 (Hsa)
- fubl-4: marker via orthology, IEA based on FUBP1 (Hsa)
- fzo-1: marker via orthology, IEA based on Mfn2 (Rno)
- gcs-1: implicated via orthology, IEA based on Gclc (Rno)
- glb-14: implicated via orthology, IEA based on Cygb (Rno)
- glb-34: implicated via orthology, IEA based on Cygb (Rno)
- gln-1: marker via orthology, IEA based on GLUL (Hsa)
- gln-2 (putative glutamine synthetase): marker via orthology, IEA based on GLUL (Hsa)
- gln-3: marker via orthology, IEA based on GLUL (Hsa)
- gln-5: marker via orthology, IEA based on GLUL (Hsa)
- gln-6: marker via orthology, IEA based on GLUL (Hsa)
- grk-2: marker via orthology, IEA based on GRK2 (Hsa), Grk2 (Rno)
- gsnl-1: marker via orthology, IEA based on Gsn (Rno)
- gst-10: implicated via orthology, IEA based on GSTM1 (Hsa), Gsta4 (Rno) | marker via orthology, IEA based on Gstm1 (Rno)
- gst-23: implicated via orthology, IEA based on GSTM1 (Hsa) | marker via orthology, IEA based on Gstm1 (Rno)
- H14N18.4: marker via orthology, IEA based on GGT1 (Hsa)
- ifa-1: marker via orthology, IEA based on Gfap (Rno), Vim (Rno)
- ifa-3: marker via orthology, IEA based on Gfap (Rno), Vim (Rno)
- ifta-1: marker via orthology, IEA based on Wdr35 (Rno)
- ilcr-1 (Interleukin cytokine receptor-related protein 1): marker via orthology, IEA based on Il17ra (Rno), Il17rc (Rno)
- ilcr-2: marker via orthology, IEA based on Il17ra (Rno)
- K05C4.5: implicated via orthology, IEA based on UTP4 (Sce)
- kcnl-1: marker via orthology, IEA based on Kcnn4 (Rno)
- kcnl-3: marker via orthology, IEA based on Kcnn4 (Rno)
- kcnl-4: marker via orthology, IEA based on Kcnn4 (Rno)
- kin-32: marker via orthology, IEA based on Ptk2 (Rno)
- lec-10: marker via orthology, IEA based on LGALS3 (Hsa)
- lec-6: marker via orthology, IEA based on LGALS3 (Hsa)
- lec-7: marker via orthology, IEA based on LGALS3 (Hsa), Lgals3 (Rno)
- lec-8 (putative galaptin lec-8): marker via orthology, IEA based on LGALS3 (Hsa), Lgals3 (Rno)
- lec-9 (Galectin): marker via orthology, IEA based on LGALS3 (Hsa)
- let-23: marker via orthology, IEA based on EGFR (Hsa)
- let-363: marker via orthology, IEA based on Mtor (Rno)
- let-60: marker via orthology, IEA based on HRAS (Hsa)
- lgg-2: marker via orthology, IEA based on MAP1LC3A (Hsa)
- mif-1: marker via orthology, IEA based on Mif (Rno)
- mlt-11: implicated via orthology, IEA based on TFPI (Hsa)
- mlt-7: implicated via orthology, IEA based on MPO (Hsa)
- mod-5: implicated via orthology, IEA based on SLC6A4 (Hsa)
- mpk-1: marker via orthology, IEA based on Mapk1 (Rno), Mapk3 (Rno)
- mthf-1: implicated via orthology, IEA based on MTHFR (Hsa)
- mua-3: marker via orthology, IEA based on Fbn1 (Rno)
- nep-1: marker via orthology, IEA based on Ece1 (Rno)
- nep-10: marker via orthology, IEA based on Ece1 (Rno)
- nep-11: marker via orthology, IEA based on Ece1 (Rno)
- nep-23: marker via orthology, IEA based on Ece1 (Rno)
- nhr-116: implicated via orthology, IEA based on RXRA (Hsa)
- nhr-129: implicated via orthology, IEA based on RXRA (Hsa)
- nhr-136: implicated via orthology, IEA based on RXRA (Hsa)
- nhr-141: implicated via orthology, IEA based on RXRA (Hsa)
- nhr-147: implicated via orthology, IEA based on RXRA (Hsa)
- nhr-148: implicated via orthology, IEA based on RXRA (Hsa)
- nhr-149 (NR LBD domain-containing protein;Nuclear Hormone Receptor family): implicated via orthology, IEA based on RXRA (Hsa)
- nhr-152: implicated via orthology, IEA based on RXRA (Hsa)
- nhr-154: implicated via orthology, IEA based on RXRA (Hsa)
- nhr-159: marker via orthology, IEA based on Nr1h4 (Rno)
- nhr-168: implicated via orthology, IEA based on RXRA (Hsa)
- nhr-173: implicated via orthology, IEA based on RXRA (Hsa)
- nhr-188: marker via orthology, IEA based on Nr1h4 (Rno)
- nhr-189: marker via orthology, IEA based on Nr1h4 (Rno)
- nhr-206 (Nuclear receptor): implicated via orthology, IEA based on RXRA (Hsa)
- nhr-207: implicated via orthology, IEA based on RXRA (Hsa)
- nhr-208: implicated via orthology, IEA based on RXRA (Hsa)
- nhr-209: implicated via orthology, IEA based on RXRA (Hsa)
- nhr-221: implicated via orthology, IEA based on RXRA (Hsa)
- nhr-253: marker via orthology, IEA based on Nr1h4 (Rno)
- nhr-35: marker via orthology, IEA based on HNF4A (Hsa)
- nhr-36: implicated via orthology, IEA based on RXRA (Hsa)
- nhr-48: implicated via orthology, IEA based on VDR (Hsa)
- nhr-49: marker via orthology, IEA based on HNF4A (Hsa)
- nhr-60: implicated via orthology, IEA based on RXRA (Hsa)
- nhr-64: marker via orthology, IEA based on HNF4A (Hsa)
- nhr-69 (Nuclear hormone receptor family member nhr-69): marker via orthology, IEA based on HNF4A (Hsa)
- nhr-93: implicated via orthology, IEA based on RXRA (Hsa)
- nkcc-1: marker via orthology, IEA based on Slc12a3 (Rno)
- odc-1: implicated via orthology, IEA based on AZIN1 (Hsa)
- ost-1: implicated via orthology, IEA based on Sparc (Rno)
- parp-1: marker via orthology, IEA based on PARP1 (Hsa)
- pat-3: implicated via orthology, IEA based on ITGB3 (Hsa), Itgb6 (Rno) | marker via orthology, IEA based on ITGB6 (Hsa)
- pdi-3 (Protein disulfide-isomerase): marker via orthology, IEA based on Pdia3 (Rno); IEA based on PDIA3 (Hsa)
- pdr-1: marker via orthology, IEA based on Prkn (Rno)
- pdxk-1: marker via orthology, IEA based on Pdxk (Rno)
- pgp-1: implicated via orthology, IEA based on ABCB4 (Hsa); IEA based on ABCB11 (Hsa), ABCB4 (Hsa)
- pgp-12: implicated via orthology, IEA based on ABCB4 (Hsa); IEA based on ABCB11 (Hsa), ABCB4 (Hsa)
- pgp-14: implicated via orthology, IEA based on ABCB4 (Hsa); IEA based on ABCB11 (Hsa), ABCB4 (Hsa)
- pgp-2: implicated via orthology, IEA based on ABCB4 (Hsa)
- pgp-3: implicated via orthology, IEA based on ABCB4 (Hsa); IEA based on ABCB11 (Hsa), ABCB4 (Hsa)
- pgp-4: implicated via orthology, IEA based on ABCB4 (Hsa); IEA based on ABCB11 (Hsa), ABCB4 (Hsa)
- pgp-5: implicated via orthology, IEA based on ABCB4 (Hsa)
- pgp-6 (P-GlycoProtein related): implicated via orthology, IEA based on ABCB4 (Hsa); IEA based on ABCB11 (Hsa), ABCB4 (Hsa)
- pgp-7: implicated via orthology, IEA based on ABCB4 (Hsa); IEA based on ABCB11 (Hsa), ABCB4 (Hsa)
- pgp-8 (P-GlycoProtein related): implicated via orthology, IEA based on ABCB4 (Hsa); IEA based on ABCB11 (Hsa), ABCB4 (Hsa)
- pgp-9 (P-GlycoProtein related): implicated via orthology, IEA based on ABCB4 (Hsa); IEA based on ABCB11 (Hsa), ABCB4 (Hsa)
- phkg-1: implicated via orthology, IEA based on PHKG2 (Hsa)
- pvf-1: marker via orthology, IEA based on Pdgfb (Rno)
- rad-50: implicated via orthology, IEA based on Rad50 (Rno)
- rgs-10: marker via orthology, IEA based on Rgs2 (Rno)
- rgs-11: marker via orthology, IEA based on Rgs2 (Rno)
- rgs-7: marker via orthology, IEA based on Rgs2 (Rno)
- rho-1: marker via orthology, IEA based on Rhoa (Rno)
- scav-1: marker via orthology, IEA based on CD36 (Hsa)
- scav-2: marker via orthology, IEA based on CD36 (Hsa)
- scav-3: marker via orthology, IEA based on CD36 (Hsa)
- scav-4: marker via orthology, IEA based on CD36 (Hsa)
- scav-5: marker via orthology, IEA based on CD36 (Hsa)
- scav-6: marker via orthology, IEA based on CD36 (Hsa)
- ser-1: marker via orthology, IEA based on Htr2b (Rno)
- sex-1: implicated via orthology, IEA based on Pparg (Rno)
- skn-1: implicated via orthology, IEA based on Nfe2l2 (Rno)
- sknr-1: implicated via orthology, IEA based on Nfe2l2 (Rno)
- skpo-1: implicated via orthology, IEA based on MPO (Hsa)
- skpo-2: implicated via orthology, IEA based on MPO (Hsa)
- sma-2: marker via orthology, IEA based on Smad1 (Rno), Smad3 (Rno)
- sma-4: marker via orthology, IEA based on Smad4 (Rno)
- sma-6: marker via orthology, IEA based on Tgfbr1 (Rno) | implicated via orthology, IEA based on TGFBR1 (Hsa), Tgfbr1 (Rno)
- sod-2: implicated via orthology, IEA based on SOD2 (Hsa)
- sod-3: implicated via orthology, IEA based on SOD2 (Hsa)
- srp-2: implicated via orthology, IEA based on SERPINE1 (Hsa) | marker via orthology, IEA based on Agt (Rno)
- srp-6 (Serpin domain-containing protein): marker via orthology, IEA based on Agt (Rno)
- srp-7: implicated via orthology, IEA based on SERPINC1 (Hsa) | marker via orthology, IEA based on Agt (Rno)
- srp-8: marker via orthology, IEA based on Agt (Rno) | implicated via orthology, IEA based on SERPINE1 (Hsa); IEA based on SERPINA1 (Hsa), SERPINC1 (Hsa)
- sta-1: implicated via orthology, IEA based on Stat3 (Rno), Stat5a (Rno)
- T03D8.6: marker via orthology, IEA based on GGT1 (Hsa)
- T15B7.1: marker via orthology, IEA based on Fgg (Rno)
- T19C3.5: marker via orthology, IEA based on LBP (Hsa); IEA based on Lbp (Rno)
- T19H12.2: implicated via orthology, IEA based on ANP32A (Hsa)
- tag-290 (BPTI/Kunitz inhibitor domain-containing protein): implicated via orthology, IEA based on TFPI (Hsa)
- tag-68 (Mothers against decapentaplegic homolog): marker via orthology, IEA based on SMAD7 (Hsa)
- tbh-1: marker via orthology, IEA based on Dbh (Rno)
- tdc-1: marker via orthology, IEA based on Ddc (Rno)
- tol-1: marker via orthology, IEA based on Tlr4 (Rno)
- tra-1: marker via orthology, IEA based on GLI3 (Hsa)
- trt-1: marker via orthology, IEA based on Tert (Rno)
- tub-1: implicated via orthology, IEA based on TULP3 (Hsa)
- unc-16: implicated via orthology, IEA based on SPAG9 (Hsa)
- ver-1 (Protein ver-1): marker via orthology, IEA based on Flt1 (Rno); IEA based on KDR (Hsa) | implicated via orthology, IEA based on Pdgfra (Rno)
- ver-3: marker via orthology, IEA based on KDR (Hsa); IEA based on Flt1 (Rno)
- ver-4: marker via orthology, IEA based on KDR (Hsa); IEA based on Flt1 (Rno)
- W01C8.5: marker via orthology, IEA based on Thbd (Rno)
- Y55F3BR.2: implicated via orthology, IEA based on TFPI (Hsa)
- Y7A9A.1: marker via orthology, IEA based on GGT1 (Hsa)
- zmp-5: marker via orthology, IEA based on Mmp1 (Rno); IEA based on Mmp2 (Rno), Mmp3 (Rno) | implicated via orthology, IEA based on Mmp1 (Rno), Mmp13 (Rno)
- zmp-6: marker via orthology, IEA based on Mmp3 (Rno); IEA based on Mmp1 (Rno) | implicated via orthology, IEA based on Mmp1 (Rno), Mmp13 (Rno)
- ztf-14: marker via orthology, IEA based on GLI3 (Hsa)

Further genes annotated to more specific terms (72):
F47E1.2, cyp-33E1, cyp-33C1, rsks-1, cyp-36A1, zmp-3, R04A9.7, cyp-35A2, cyp-33D3, cyp-33C7, cah-6, cyp-33B1, cyp-33C12, asp-15, cdf-1, nhr-166, cyp-33C9, cyp-34A6, cyp-34A1, cyp-35A5, dach-1, cyp-35B3, polg-1, cyp-33C3, ddr-2,
Y32F6B.1, F47E1.4, lgc-37, cyp-34A2, nonu-1, cyp-35A4, zmp-2, let-502, cyp-34A5, dhcr-7, mrp-2, mrp-1, rege-1, abt-2, cyp-33C11, cyp-33C4, cyp-35D1, nhr-85, cyp-33E2, K03B8.6, asp-17, cyp-33C2, erm-1, cyp-23A1, npp-11,
cyp-35A1, asp-7, alh-2, cyp-33C6, cki-2, cyp-33C5, mrp-7, cyp-33C8, alh-1, cyp-34A8, cyp-35A3, cyp-34A7, cyp-34A9, cyp-35C1, cyp-33A1, cah-3, cyp-35B1, cyp-34A10, asp-4, cyp-35B2, cyp-33D1, cah-5

Disease: liver cirrhosis
Liver disease in which the normal microcirculation, the gross vascular anatomy, and the hepatic architecture have been variably destroyed and altered with fibrous septa surrounding regenerated or regenerating parenchymal nodules.
Identifier: DOID:5082
Synonyms: cirrhosis; cirrhosis of liver; hepatic cirrhoses; Hepatic Cirrhosis; Hepatic Fibrosis; liver cirrhoses
Parent terms: is a liver disease; is a Fibrosis
Child terms with annotated genes: Alpers-Huttenlocher syndrome (1); hypermanganesemia with dystonia 1 (1); primary biliary cholangitis (59); alcoholic liver cirrhosis (53)
